Organism: Homo sapiens
Source: Harmonizome dataset GeneRIF Biological Term Annotations
Set type: biological term
Association: gene-biological term associations from literature-supported statements describing functions of genes
Measurement: association by literature curation

Genes (8):
CDH1 CEACAM1 FABP7 ITGA2 ITGA3 ITGB1 KRAS TP53

Gene list: adenomatoid
